Gene set: Deoxycholic Acid
Species: Homo sapiens
Database: Harmonizome dataset CTD Gene-Chemical Interactions
Description: A dihydroxy-5beta-cholanic acid that has formula C24H40O4. (Chemical Entities of Biological Interest Ontology, CHEBI_28834)
Link: http://ctdbase.org/detail.go?type=chem&acc=D003840
Set type: chemical
Association: gene-chemical associations by manual literature curation
Measurement: association by literature curation

Genes (54):
TNF, IFNG, GSTP1, CYP7A1, MAPK1, EGFR, CDH1, CYP3A4, TRAF2, EGR1, LMNA, HMOX1, HGF, MAPK3, PRDX2, PIP5K1C, SLCO1B3, AREG, VCAM1, BNIP3, RELA, GUCA1A, NR1H4, NFE2L2, GPBAR1,
SLC27A5, ABCC3, HRAS, BAX, BCL2, PARP1, CASP3, NFKB1, CASP9, PRDX4, CASP6, RAF1, CCND1, PRKAB1, NAIP, PRKCB, NFKBIA, TP53, HTRA1, HSPA5, CXCL2, ICAM1, SLCO1B1, SLC27A2, PRKCE,
PRKCZ, CYP2E1, ABCC1, SERPINB5
